# TSC1-TSC2 complex binding

Organism: Canis lupus familiaris
Source: Gene Ontology annotations
Aspect: molecular function
Evidence codes: IBA biological aspect of ancestor; IEA electronic annotation

Binding to a TSC1-TSC2 complex.

Genes annotated directly (2):
- WDR45B (WD repeat domain 45B): enables, IEA
- TBC1D7 (TBC1 domain family member 7): enables, IBA

Identifier: GO:0062078
Synonyms: tuberin sclerosis complex binding; tuberin-hamartin complex binding
Parent terms: is a protein-containing complex binding
